Curated Gene Ontology annotations of one organism
Evidence codes: EXP inferred from experiment; IDA direct assay; IMP mutant phenotype; IPI physical interaction; ISS sequence or structural similarity; TAS traceable author statement

adhesion of symbiont to host cell (biological process, GO:0044650)
- nirC (Nitrite transporter NirC): involved in, IMP PMID:25487442

quorum sensing (biological process, GO:0009372)
- luxS (S-ribosylhomocysteine lyase): involved in, IMP PMID:23046700

regulation of cell motility (biological process, GO:2000145)
- luxS: involved in, IMP PMID:23046700

S-(hydroxymethyl)glutathione dehydrogenase (NAD+) activity (molecular function, GO:0106322)
- frmA (S-(hydroxymethyl)glutathione dehydrogenase): enables, ISS

S-(hydroxymethyl)glutathione dehydrogenase (NADP+) activity (molecular function, GO:0106321)
- frmA: enables, ISS

S-nitrosoglutathione reductase (NADH) activity (molecular function, GO:0080007)
- frmA: enables, ISS

alcohol dehydrogenase (NAD+) activity (molecular function, GO:0004022)
- frmA: enables, ISS

alpha,alpha-trehalose-phosphate synthase (UDP-forming) activity (molecular function, GO:0003825)
- otsA (Trehalose-6-phosphate synthase): enables, ISS

magnesium ion binding (molecular function, GO:0000287)
- cof (HMP-PP phosphatase): enables, ISS

phosphatase activity (molecular function, GO:0016791)
- cof: enables, ISS

polysialic-acid O-acetyltransferase activity (molecular function, GO:0050208)
- neuO (Polysialic acid O-acetyltransferase): enables, IDA PMID:17519228; enables, EXP PMID:15809431

protein domain specific binding (molecular function, GO:0019904)
- dnaK (Chaperone protein DnaK): enables, IPI with UniProtKB:Q9NZJ4 PMID:19208651

protein homodimerization activity (molecular function, GO:0042803)
- hemF (Oxygen-dependent coproporphyrinogen-III oxidase): enables, ISS

protein-folding chaperone binding (molecular function, GO:0051087)
- dnaK: enables, TAS PMID:19208651

protoporphyrin ferrochelatase activity (molecular function, GO:0004325)
- efeB (Deferrochelatase): enables, ISS

tRNA (cytidine(32)-2'-O-ribose)-methyltransferase activity (molecular function, GO:0106339)
- trmJ (tRNA (cytidine/uridine-2'-O-)-methyltransferase TrmJ): enables, ISS

tRNA (cytidine(32)/uridine(32)-2'-O-ribose)-methyltransferase activity (molecular function, GO:0160206)
- trmJ: enables, ISS

cytoplasm (cellular component, GO:0005737)
- trmJ: located in, ISS
- frmR (Transcriptional repressor FrmR): located in, ISS
- frmA: located in, ISS

periplasmic space (cellular component, GO:0042597)
- ugpB (sn-glycerol-3-phosphate-binding periplasmic protein UgpB): located in, ISS
- gsiB (Glutathione-binding protein GsiB): located in, ISS

plasma membrane (cellular component, GO:0005886)
- gsiD (Glutathione transport system permease protein GsiD): located in, ISS
- gsiA (Glutathione import ATP-binding protein GsiA): located in, ISS
- ugpE (sn-glycerol-3-phosphate transport system permease protein UgpE): located in, ISS
- gsiC (Glutathione transport system permease protein GsiC): located in, ISS
- eamB (Cysteine/O-acetylserine efflux protein): located in, ISS
- ugpA (sn-glycerol-3-phosphate transport system permease protein UgpA): located in, ISS
- leuE (Leucine efflux protein): located in, ISS

Organism: Escherichia coli APEC O1
